Organism: Drosophila melanogaster
Source: Gene Ontology annotations
Aspect: biological process
Evidence codes: IMP mutant phenotype; NAS non-traceable author statement

Genes annotated directly (3):
- fl(2)d (female lethal d): involved in, NAS PMID:10648226
- snf (sans fille): involved in, NAS PMID:10648226
- vir (virilizer): involved in, IMP PMID:10648226

Further genes annotated to more specific terms (8):
dpn, gro, her, run, sc, sisA, Sxl, upd1

GO term: primary sex determination, soma
The transmission of information about sexual status from the initial, general, determination to signals specific to the soma.
Identifier: GO:0007539
Parent terms: is a primary sex determination; part of somatic sex determination
Child terms with annotated genes: sex determination, establishment of X:A ratio (5); sex determination, primary response to X:A ratio (3)
